# ZBTB8A (zinc finger and BTB domain containing 8A)

Organism: Homo sapiens
Source: ChEA3, GTEx co-expression library
Content: the 300 genes whose expression follows the factor's most closely across GTEx samples

Co-expressed genes (300):
KLF9, SMAD4, ZNF354C, RBMS3, HSPG2, PTPRG, ROCK2, FBXL3, CAVIN1, ESYT2, EPS8, FERMT2, SH3D19, EVC2, KLHL20, RAI2, PARD3B, MYO1C, ZBTB16, EHD2, ANO6, TACC1, TNS2, HECTD2, TTC28,
LATS2, SOX13, SMARCE1, ZKSCAN8, CHD9, NID1, HIPK3, PIK3CA, SYDE1, MED13L, UBE2Q2P1, LAMC1-AS1, ANGPTL1, UGGT2, FOXO3, SETMAR, CAV1, ZNF343, UNC119, STXBP4, LAMC1, GINM1, SETBP1, YAP1, CAPN7,
POGLUT3, EBF1, TCF7L1, CCDC50, ZFHX3, DENND6A, PARVA, TMEM109, ZNF639, CRTC3, LATS1, ERCC6L2, LHFPL6, ROCK1, STAG1, TGFBR3, ARHGAP10, EPC2, ACVR1, CRTAP, PEAR1, ZNF322, CNTLN, ATL3, CLIC4,
PKD2, PCDHB12, LEPROT, PBRM1, TGFBR2, SLC12A4, CRK, MAP7D3, KIF21B, FHIP2A, LAMA2, LIFR, ZNF354B, KANK2, FCHO1, FGFR1, AMOTL2, SMAD5, CAV2, DTWD1, TIMP3, SETD7, MAMDC2, ZNF347, SHPRH,
FOXO1, PSME3IP1, MAP4K3, ARPC5L, OTUB1, PRKAA1, ZNF791, PDGFRB, BMPR1A, VCL, CYBRD1, COPZ2, SNX9, PTPRM, NUP54, LDLRAD2, PHC3, KATNB1, ARHGAP6, PRIMPOL, ADAMTS9-AS2, NPR2, CRIM1, FKBP7, DNAJC13,
LINC01376, AASS, EIPR1, TOB2, DIAPH2, CHRDL1, COPE, ITGB1, PRXL2C, SOCS5, ARL13B, FSTL1, SERPING1, ARNT, MBNL1, VPS9D1, WWTR1, ATF7, AXL, PIK3R1, KLF7, ZC3H7A, ATP6V0B, REM1, AKT3,
FBXL7, TMEM43, ATP6V0C, ICE1, TAF1, ESD, PODN, UBR1, MSRB3, ACOT8, COL4A2, SOS1, FAM20B, FAT4, RC3H2, RAP2C-AS1, ZNF280D, RRAS, MIEN1, TRAPPC14, HCG11, ADH5, RYK, TAF5L, WWC2,
RSU1, RAB4B, AIDA, TSPAN4, MARVELD1, ATP8B2, EOGT, RBPMS, APBB2, LAMB2, ZEB1, ATP6V1F, ASH1L, SESTD1, KIF7, IL6ST, PLSCR4, TEAD1, KCTD10, FER, LINC02202, LPP, DEF6, TTC21B, IMMP2L,
ZNF665, MKLN1, KLF16, RBMS2, SEPTIN10, RNF44, SIX5, TNS1, SUGP1, ARHGEF17, CSPG4, TMTC1, CBX4, STYXL1, SEC23A, CASP8AP2, RNF217, TMEM200B, ZXDA, UBE2Q2, STON1, MAGI2-AS3, ZNF644, ST7-AS1, CALCOCO2,
SNX7, TSTD2, AOC3, SNTB2, C11orf58, DDX41, AFAP1, LAMB1, TWSG1, DORIP1, PCGF6, TULP3, PABPC5, ATP6V0D1, LSM4, CCM2, HYKK, EML2, BMP1, REEP3, MRPL28, TGFB1I1, MIB1, KCTD9, CARMIL2,
BTBD7, RAMP2-AS1, SLIT3, AFF4, UACA, C1S, SEMA4A, TOR1AIP1, GARRE1, SH3PXD2B, ARHGAP29, HDX, FOXN3, VIT, MTR, PCYOX1, CSK, GSN, ATRX, JADE1, UTRN, BPNT2, SAV1, ABI3BP, FOXJ2,
BICC1, CALD1, ZBTB10, SENP6, BNIP2, GGT5, KANSL1L, RTL8B, FKBP5, CFAP97, MOCS1, PCDHGB7, LAMA4, HIF3A, TMEM204, CDKN2D, ABCA6, FKBP9, ANKRD13D, TLN1, PCDHB7, MTX3, PITPNM1, DDR2, FBXL12
